D-cycloserine
Homo sapiens, DSigDB

Evidence: text mining of abstracts

Genes named with it (5):
- BDNF-AS (BDNF antisense RNA): PMID 23295393, 24374101, 23968970, 22530815, 22530815, 24972729
- GRIN2B (glutamate ionotropic receptor NMDA type subunit 2B): PMID 20164358, 23523746, 23551217, 24008353, 23560106, 24441682
- GRM5 (glutamate metabotropic receptor 5): PMID 22079159, 24674862, 24674862, 22387855, 22699620, 22699620
- PDXP (pyridoxal phosphatase): PMID 20445930, 22574144, 24709262, 22750542, 25004969
- SLC25A20 (solute carrier family 25 member 20): PMID 22171943, 19900486, 23152167, 23523746, 23407783, 21262271
